L-lyxose metabolic process
Escherichia coli K-12, Gene Ontology annotations

The chemical reactions and pathways involving L-lyxose, the L-enantiomer of aldopentose lyxo-pentose, the C-2 epimer of xylose.

Identifier: GO:0019324
Synonyms: L-lyxose metabolism
Parent terms: is a pentose metabolic process
Aspect: biological process
Evidence codes: IBA biological aspect of ancestor; IEP expression pattern; IMP mutant phenotype

Genes annotated directly (6):
- sgbE (L-ribulose-5-phosphate 4-epimerase SgbE): acts upstream of or within, IMP PMID:10913097 | involved in, IBA
- ulaF (L-ribulose-5-phosphate 4-epimerase UlaF): involved in, IBA
- lyxK (L-xylulose kinase): acts upstream of or within, IMP PMID:7961955
- rhaA (L-rhamnose isomerase): acts upstream of or within, IEP PMID:1650346 | involved in, IBA
- araD (L-ribulose-5-phosphate 4-epimerase AraD): acts upstream of or within, IMP PMID:10913097 | involved in, IBA
- sgbU (putative L-xylulose 5-phosphate 3-epimerase): acts upstream of or within, IMP PMID:10913097
